Organism: Mus musculus
Source: Mouse Genome Informatics, Mammalian Phenotype annotations of single-gene genotypes

Genes whose perturbation gives this phenotype (5):
- Yod1 (YOD1 deubiquitinase): Yod1<em1Smoc>/Yod1<em1Smoc> PMID:38789414
- Prf1 (perforin 1 (pore forming protein)): Prf1<tm1Sdz>/Prf1<tm1Sdz> PMID:15069016
- hlb258: hlb258/?
- Fga (fibrinogen alpha chain): Fga<tm1Jld>/Fga<tm1Jld> PMID:7649481
- Fgg (fibrinogen gamma chain): Fgg<tm1Lord>/Fgg<tm1Lord> PMID:15304068; Fgg<tm1Lord>/Fgg<+> PMID:15304068

Phenotype: decreased circulating fibrinogen level
reduced levels in the blood of a globulin that is converted into fibrin by the action of thrombin in the presence of ionized calcium to produce coagulation of the blood
Identifier: MP:0012330
Synonyms: hypofibrinogenaemia; hypofibrinogenemia; reduced circulating fibrinogen level
Parent terms: is a abnormal circulating fibrinogen level; is a decreased acute phase protein level; is a decreased circulating protein level
